Gene set: senp2
Organism: Homo sapiens
Source: Harmonizome dataset GeneRIF Biological Term Annotations
Set type: biological term
Association: gene-biological term associations from literature-supported statements describing functions of genes
Measurement: association by literature curation
SUMO1/sentrin/SMT3 specific peptidase 2. SUMO1 (UBL1; MIM 601912) is a small ubiquitin-like protein that can be covalently conjugated to other proteins. SENP2 is one of a group of enzymes that process newly synthesized SUMO1 into the conjugatable form and catalyze the deconjugation of SUMO1-containing species.[supplied by OMIM, Apr 2004] (NCBI Entrez Gene Database, 59343)

Genes (15):
CTNNB1, ELK1, ESR1, IRF3, MEF2A, NFKB1, NUP107, NUP153, NUP160, SENP1, SENP2, SENP3, SENP6, SENP7, WWOX
